# RETINOPATHY IN NON-DIABETICS

Organism: Homo sapiens
Source: Enrichr library GWAS Catalog 2025
Set type: genes mapped to variants associated with a trait
Resource: https://www.ebi.ac.uk/gwas

Genes (11):
HDAC9, KLHL22, OR12D3, NRG3, RD3, PCDH18, KLHL42, TENM4, GSDMC, SRC, CYP7B1
